Organism: Homo sapiens
Source: Orphanet rare diseases and associated genes

Associated genes (1):
- LTBP4 (latent transforming growth factor beta binding protein 4): disease-causing germline mutation(s) (loss of function), PMID:19836010 PMID:22829427 | disease-causing germline mutation(s) (gain of function), PMID:19836010 PMID:22829427

Disease: Cutis laxa with severe pulmonary, gastrointestinal and urinary anomalies
A rare, genetic, dermis elastic tissue disorder characterized by generalized cutis laxa associated with severe, usually early-onset, pulmonary emphysema, frequent and severe gastrointestinal and genitourinary involvement (i.e. bladder/intestine diverticula and/or tortuosity, gastrointestinal fragility, hydronephrosis), and mild cardiovascular involvement (typically limited to peripheral pulmonary artery stenosis only).
Identifier: ORPHA:221145
Parent terms: is a Cutis laxa
